Organism: Macaca mulatta
Source: Gene Ontology annotations
Aspect: molecular function
Evidence codes: IBA biological aspect of ancestor; IEA electronic annotation

Genes annotated directly (1):
- COX10: enables, IBA; IEA

GO term: protoheme IX farnesyltransferase activity
Catalysis of the reaction: protoheme IX + (2E,6E)-farnesyl diphosphate + H2O = heme O + diphosphate.
Identifier: GO:0008495
Synonyms: haem O synthase activity; heme A:farnesyltransferase activity; heme O synthase activity; protohaem IX farnesyltransferase activity
Parent terms: is a prenyltransferase activity
